# Childhood Leiomyosarcoma

Organism: Homo sapiens
Source: DisGeNET, all sources
Class: Neoplastic Process

Score 0.1 to 0.3 (1):
TP53

Score below 0.1, mostly text-mined (139):
- CDKN2A (cyclin dependent kinase inhibitor 2A)
- TP63 (tumor protein p63)
- MED12 (mediator complex subunit 12)
- KIT (KIT proto-oncogene, receptor tyrosine kinase)
- PIK3CA (phosphatidylinositol-4,5-bisphosphate 3-kinase catalytic subunit alpha)
- VCAN (versican)
- MYC (MYC proto-oncogene, bHLH transcription factor)
- PIK3CB (phosphatidylinositol-4,5-bisphosphate 3-kinase catalytic subunit beta)
- PIK3CD (phosphatidylinositol-4,5-bisphosphate 3-kinase catalytic subunit delta)
- PIK3CG (phosphatidylinositol-4,5-bisphosphate 3-kinase catalytic subunit gamma)
- H3P10 (H3 histone pseudogene 10)
- ALK (ALK receptor tyrosine kinase)
- CALD1 (caldesmon 1)
- CDH1 (cadherin 1)
- ESR1 (estrogen receptor 1)
- HTC2 (hypertrichosis 2 (generalized, congenital))
- IGF2 (insulin like growth factor 2)
- SERPINE1 (serpin family E member 1)
- SNAI2 (snail family transcriptional repressor 2)
- VIM (vimentin)
- HMGA2 (high mobility group AT-hook 2)
- HDAC9 (histone deacetylase 9)
- RRAS2 (RAS related 2)
- HHAT (hedgehog acyltransferase)
- MIR200C (microRNA 200c)
- ACTB (actin beta)
- ACVRL1 (activin A receptor like type 1)
- AGTR2 (angiotensin II receptor type 2)
- AKT1 (AKT serine/threonine kinase 1)
- ATM (ATM serine/threonine kinase)
- AXL (AXL receptor tyrosine kinase)
- BCL2 (BCL2 apoptosis regulator)
- BGN (biglycan)
- BRCA1 (BRCA1 DNA repair associated)
- CD34 (CD34 molecule)
- CDH2 (cadherin 2)
- CDK8 (cyclin dependent kinase 8)
- CDO1 (cysteine dioxygenase type 1)
- CETN1 (centrin 1)
- COL1A1 (collagen type I alpha 1 chain)
- CSF1 (colony stimulating factor 1)
- NKX2-5 (NK2 homeobox 5)
- DAP (death associated protein)
- DDIT3 (DNA damage inducible transcript 3)
- DES (desmin)
- DHCR24 (24-dehydrocholesterol reductase)
- DPEP1 (dipeptidase 1)
- E2F1 (E2F transcription factor 1)
- ELN (elastin)
- SLC29A1 (solute carrier family 29 member 1 (Augustine blood group))
- EWSR1 (EWS RNA binding protein 1)
- F3 (coagulation factor III, tissue factor)
- FH (fumarate hydratase)
- FOLH1 (folate hydrolase 1)
- FUS (FUS DNA/RNA binding protein)
- GGT1 (gamma-glutamyltransferase 1)
- HIF1A (hypoxia inducible factor 1 subunit alpha)
- IL1R1 (interleukin 1 receptor type 1)
- CXCL8 (C-X-C motif chemokine ligand 8)
- INSRR (insulin receptor related receptor)
- KRAS (KRas proto-oncogene, GTPase)
- MBD1 (methyl-CpG binding domain protein 1)
- MDM2 (MDM2 proto-oncogene)
- MET (MET proto-oncogene, receptor tyrosine kinase)
- MRC1 (mannose receptor C-type 1)
- GADD45B (growth arrest and DNA damage inducible beta)
- MYLK (myosin light chain kinase)
- PPP1R12A (protein phosphatase 1 regulatory subunit 12A)
- NPAS2 (neuronal PAS domain protein 2)
- NTRK1 (neurotrophic receptor tyrosine kinase 1)
- ROR2 (ROR family WNT receptor 2)
- PCP4 (Purkinje cell protein 4)
- PDGFB (platelet derived growth factor subunit B)
- PDGFRA (platelet derived growth factor receptor alpha)
- PGR (progesterone receptor)
- PLAG1 (PLAG1 zinc finger)
- PTEN (phosphatase and tensin homolog)
- SCN1A (sodium voltage-gated channel alpha subunit 1)
- SETMAR (SET and mariner transposase domain methyltransferase)
- SLPI (secretory leukocyte peptidase inhibitor)
- SMARCB1 (SWI/SNF related BAF chromatin remodeling complex subunit B1)
- SP3 (Sp3 transcription factor)
- SRF (serum response factor)
- STAT3 (signal transducer and activator of transcription 3)
- ZEB1 (zinc finger E-box binding homeobox 1)
- TERT (telomerase reverse transcriptase)
- TNS1 (tensin 1)
- TOP2A (DNA topoisomerase II alpha)
- TP53BP1 (tumor protein p53 binding protein 1)
- TP73 (tumor protein p73)
- TYRO3 (TYRO3 protein tyrosine kinase)
- VDR (vitamin D receptor)
- VEGFA (vascular endothelial growth factor A)
- CCDC6 (coiled-coil domain containing 6)
- COIL (coilin)
- SLC25A11 (solute carrier family 25 member 11)
- SOCS3 (suppressor of cytokine signaling 3)
- LATS1 (large tumor suppressor kinase 1)
- CD163 (CD163 molecule)
- ZEB2 (zinc finger E-box binding homeobox 2)
- MVP (major vault protein)
- ARL4C (ARF like GTPase 4C)
- NDC80 (NDC80 kinetochore complex component)
- TOPBP1 (DNA topoisomerase II binding protein 1)
- RASSF1 (Ras association domain family member 1)
- USP18 (ubiquitin specific peptidase 18)
- PEG10 (paternally expressed 10)
- ZNF281 (zinc finger protein 281)
- LMOD1 (leiomodin 1)
- PDCD4 (programmed cell death 4)
- CD274 (CD274 molecule)
- LEF1 (lymphoid enhancer binding factor 1)
- UBASH3A (ubiquitin associated and SH3 domain containing A)
- RCBTB1 (RCC1 and BTB domain containing protein 1)
- SMARCAD1 (SNF2 related chromatin remodeling ATPase with DExD box 1)
- PNPLA2 (patatin like domain 2, triacylglycerol lipase)
- WDR48 (WD repeat domain 48)
- ZNF250 (zinc finger protein 250)
- TRIM63 (tripartite motif containing 63)
- MYLK2 (myosin light chain kinase 2)
- MYLK3 (myosin light chain kinase 3)
- WDR20 (WD repeat domain 20)
- MYOCD (myocardin)
- NACC1 (nucleus accumbens associated 1)
- AZIN2 (antizyme inhibitor 2)
- GADL1 (GAD like acidic amino acid decarboxylase 1)
- RTL1 (retrotransposon Gag like 1)
- MIR10A (microRNA 10a)
- MIR125A (microRNA 125a)
- MIR152 (microRNA 152)
- MIR21 (microRNA 21)
- MIR221 (microRNA 221)
- MIR34C (microRNA 34c)
- MIR93 (microRNA 93)
- GGTLC5P (gamma-glutamyltransferase light chain 5 pseudogene)
- GGTLC3 (gamma-glutamyltransferase light chain family member 3)
- GGT2P (gamma-glutamyltransferase 2, pseudogene)
- GGTLC4P (gamma-glutamyltransferase light chain 4 pseudogene)
- PGR-AS1 (PGR antisense RNA 1)

UMLS: C0279986
